Curated gene-disease associations, DisGeNET
Organism: Homo sapiens

Inherited Peripheral Neuropathy: HINT1
Inherited isolated adrenal insufficiency due to partial CYP11A1 deficiency: CYP11A1
Inorganic Mercury Poisoning: JUN, S100B
Inosine Triphosphatase Deficiency: ITPA
Inspiration function: CDKN1C
Insufficient Sleep Syndrome: PTGS1
Insulin resistance - type A: INSR
Insulin-Like Growth Factor I Deficiency: IGF1
Insulin-dependent diabetes mellitus secretory diarrhea syndrome: FOXP3
Interferon gamma, receptor 1, deficiency: IFNGR1
Interfrontal craniofaciosynostosis: FGFR1
Interleukin 2 Receptor, Alpha, Deficiency of: IL2RA
Intermittent Explosive Disorder: DRD2, DRD3, FOSB
Intermittent joint effusion: MEFV, TNFRSF1A
Internal Ophthalmoplegia: NPC1, MGME1
Interstitial Cystitis: CXCL10, CXCL9, CXCL11
Intervertebral Disc Degeneration: TGFB1, HTRA1, SPARC
Intervertebral Disk Displacement: COL11A1
Intestinal Obstruction: SLC9A3, SLC6A14, SLC26A9
Intestinal Perforation: IFNA2, NOS1, NOS3
Intestinal Polyposis: STK11
Intestinal Pseudo-Obstruction: CLMP, FLNA
Intestinal epithelial dysplasia: SPINT2
Intestinal schistosomiasis: NOS2, SOD1, TLR9
Intracardiac myxoma: PRKAR1A
Intracranial Aneurysm: NCF1
Intracranial Arteriovenous Malformation: IL6, KRAS
Intracranial Arteriovenous Malformation, Ruptured: IL6, KRAS
Intracranial Embolism and Thrombosis: PLAT, PLAU
Intracranial Hematoma, Traumatic: F7
Intracranial Hypertension: SLC4A10
Intracranial Sinus Thrombophlebitis: F2, MTHFR
Intracranial Thrombosis: PLAT, SERPINC1, VWF
Intraepithelial Neoplasia: PTGS2
Intrahepatic biliary atresia: HAMP
Intrauterine Growth Retardation, Metaphyseal Dysplasia, Adrenal Hypoplasia Congenita, And Genital Anomalies: CDKN1C, POLE
Intrauterine growth restriction (IUGR): KIF14
Intrinsic Factor Deficiency: CBLIF
Invasive Pneumococcal Disease, Recurrent Isolated, 1: IRAK4, TIRAP
Iodide organification defect: TPO, DUOX2
